ERBSTATIN
Homo sapiens, Probes & Drugs

Targets (15):
- FBXO3 (F-box protein 3): biochemical pActivity 4.85
- PKM (pyruvate kinase M1/2): biochemical pActivity 5.0
- KDM4E (lysine demethylase 4E): biochemical pActivity 4.55
- TGR: biochemical pActivity 5.2
- ALDH1A1 (aldehyde dehydrogenase 1 family member A1): biochemical pActivity 4.8
- GAA (alpha glucosidase): biochemical pActivity 4.65
- TDP1 (tyrosyl-DNA phosphodiesterase 1): biochemical pActivity 5.1
- EGFR (epidermal growth factor receptor): biochemical pActivity 5.18; cellular pActivity 5.7
- MAPT (microtubule associated protein tau): biochemical pActivity 4.55
- M18AAP: biochemical pActivity 5.43
- L3MBTL1 (L3MBTL histone methyl-lysine binding protein 1): biochemical pActivity 4.8
- PHKA2 (phosphorylase kinase regulatory subunit alpha 2): biochemical pActivity 4.87
- FFP: biochemical pActivity 4.85
- POLB (DNA polymerase beta): biochemical pActivity 4.25
- RORC (RAR related orphan receptor C): biochemical pActivity 4.88
